# L-tyrosine transmembrane import into vacuole

Organism: Candidozyma auris
Source: Gene Ontology annotations
Aspect: biological process
Evidence codes: IEA electronic annotation

The directed movement of L-tyrosine into the vacuole across the vacuolar membrane.

Genes annotated directly (1):
- B9J08_001929: acts upstream of or within, IEA

Identifier: GO:0090514
Parent terms: is a tyrosine transport; is a amino acid transmembrane import into vacuole; is a L-alpha-amino acid transmembrane transport
